# intellectual developmental disorder, autosomal recessive 45

Organism: Homo sapiens
Source: GenCC gene-disease validity submissions

Genes (1):
- FBXO31 (F-box protein 31): limited (autosomal recessive, Ambry Genetics)

Identifier: MONDO:0014430
